ACUTE MYELOID LEUKEMIA
Homo sapiens, Enrichr library ClinVar 2025

Set type: genes associated with a disease
Resource: https://www.ncbi.nlm.nih.gov/clinvar/

Genes (21):
RTEL1, SH3GL1, KIT, CEBPA, MLLT10, GATA2, DDX41, TERT, NSD1, LPP, NPM1, TP53, IDH1, FANCD2, NRAS, JAK2, ETV6, CALR, TSC2, RUNX1, DNMT3A
